GO term: dolichyl-phosphate beta-glucosyltransferase activity
Species: Xenopus laevis
Database: Gene Ontology annotations
Description: Catalysis of the reaction: UDP-glucose + dolichyl phosphate = UDP + dolichyl beta-D-glucosyl phosphate.
Identifier: GO:0004581
Parent terms: is a UDP-glucosyltransferase activity
Aspect: molecular function
Evidence codes: IEA electronic annotation

Genes annotated directly (2):
- alg5.L (ALG5, dolichyl-phosphate beta-glucosyltransferase L homeolog): enables, IEA
- alg5.S (ALG5, dolichyl-phosphate beta-glucosyltransferase S homeolog): enables, IEA
